Organism: Homo sapiens
Source: Harmonizome dataset GO Molecular Function Annotations 2025
Set type: molecular function
Association: gene-molecular function associations from curated gene annotations
Measurement: association by literature curation

Genes (7):
MAN2A1 MAN2A2 MAN2B1 MAN2B2 MAN2C1 MANEA MANEAL

Set: alpha-mannosidase activity
Catalysis of the hydrolysis of terminal, non-reducing alpha-D-mannose residues in alpha-D-mannosides. (Gene Ontology, GO_0004559)
Link: http://amigo.geneontology.org/amigo/term/GO:0004559
